Factor: Arid3a (AT-rich interaction domain 3A)
Organism: Mus musculus
Source: ChIP-Atlas target genes
Method: ChIP-seq peaks within 1 kb of the transcription start site, averaged over public experiments; at most 1,000 genes are listed

Genes ranked by mean peak score (1000):
Npas4, Cacng2, Glra1, Iqsec3, Xkr7, Rbm25, Scrt1, Celsr3, Fam227a, Ppfibp2, Ogt, Rpl38, Snap25, Smim11, Sh3gl1, Barhl1, Uqcrc1, Gprin1, Dynlt2a2, Dynlt2a3, Tcte3, Polr2e, Ermardl1, Cyb5r4, Golga7b,
Ermard, Vstm2l, Cacng3, Dlgap3, Ruvbl2, Gys1, Ermardl2, Sspn, Snrpc, Zfp317, Hexim2, Uspl1, Rmdn3, Rsrc2, Kntc1, Rdm1, Lypd11, Med27, Rtbdn, Ormdl3, Gtf2h3, Eif2b1, Polr1f, Cwc22, Ambra1,
Ppp6c, Nup214, Noc4l, Ddx51, Med6, Tfpt, Prpf31, Lonp1, Catsperd, Polr1has, Polr1h, Mapk8ip2, Gm13290, Gm13289, Gm13285, Sfi1, Gm13276, Rangap1, Nup133, Nup153, Psmb2, Dusp23, Mtf2, Icam5, BC003965,
Chmp1b, Ndufa10, Tubgcp6, Dad1, Abhd4, Wdr74, Tcf3, Znhit3, Ppil4, Cops8, Tmem39a, Gm3667, Ifnz, Ints10, Mdc1, Rgs3, Ess2, Clptm1l, Med20, Gm20517, Bysl, Ankrd40, Rpl9, Lias, Ube4a,
Dhx8, Emc7, Gm13287, Erdr1x, Rlf, Gm13288, Pelp1, Spns1, Cwc25, Gm13275, Cbr4, Mecr, Psmd3, Tyw2, Zfp949, Tbl3, Ttc32, Rnf166, Nanp, Ctu2, Slc26a6, Casz1, Clasp1, Sst, Rpl22l1,
Spred2, Vkorc1, Pfas, Timm10, Pacrgl, Cntnap2, Tnrc18, Hexim1, Sfpq, Mapkapk5, Ppp6r3, Ap2m1, Med23, Cdiptos, Cdipt, Ssna1, Anapc2, Haus5, Fbll1, Zfp354b, Taf11, Palb2, Dctn5, Cenpu, Gm13272,
Dffb, Cep104, AW549877, Trap1, Trmt44, Fbxl18, Dnajc30, Bud23, Asic3, Smg8, Mterf1b, Gm5165, Sde2, Shmt1, Sphk2, Rpl18, Nagpa, H4c17, Syt8, Amdhd2, H4c18, Rpl23, Brca2, Klhl20, Spry1,
Slc35b1, Cox19, Gabarap, Aopep, Prmt5, Atl2, Tbc1d10b, Mylpf, Arhgef1, Man1b1, Nufip1, Ncbp2, Gpalpp1, Fancd2, Emc3, Ncbp2as2, Whr1, Dxo, Alyref2, Nop14, Grk4, Kif2c, Tbc1d15, Lsm5, Fyco1,
Brms1, Cnot1, Rps29, Amt, Ddx27, Agfg1, Tia1, Pinx1, Mfsd1, Mrm3, Glod4, Scrn2, Hint3, Poc1b, Galnt4, Tyw1, Sbds, Unk, Wdr45b, Tomm6, Kat8, Chgb, H4f16, Nfat5, Caap1,
Klhdc10, Akt2, Mrpl4, Mrpl39, Drg2, Sirt2, Nfkbib, Mrpl12, Atg16l1, Rtf2, Kxd1, Ranbp2, Zc3hc1, Bloc1s4, Mrpl30, Mitd1, Surf6, Washc2, Rnf187, Vps11, Tle4, Sh3glb1, Polr1b, Prpf18, Prkrip1,
Nat10, Mcm9, Med4, Acad9, Rpl24, Dpp7, Lmx1b, Aasdh, Recql4, Pgk1, Lrrc14, Dnajb12, Zfp609, Zfpl1, Sec23ip, Cdca5, Ccp110, Tmem147, Impdh2, Timm44, Ccz1, Secisbp2, Mterf1a, Cpsf1, Hacd2,
Gpam, H4c14, Got2, Tubg1, Retreg3, Sall4, Nuf2, Gm13283, Cops4, Mrpl55, Mrpl38, Gorasp2, Serac1, Gtf2h5, Eps15, Tex14, Mcts1, Wdr4, Myl6, Ints4, Acp3, Rbbp8nl, Ndufs8, Gjb3, Mrps18c,
Idh1, Helq, Gtpbp10, Klhdc4, Pcdhga11, Pop4, 2310033P09Rik, Stoml2, Smndc1, 1700008O03Rik, Ndufs3, Mrpl11, Kbtbd4, Tmem203, Ndor1, Bdp1, Rfc4, Ube2l6, Smpd4, Rnf125, Mdn1, Ptpn11, Esyt2, Ndufb6, Mrpl2,
Klc4, Xrn1, Med28, Tnk1, Diaph1, Supv3l1, Tmub2, Asnsd1, Asdurf, Vps72, Sumf1, Wbp2, Sumf2, Pigg, Abcg2, Tpr, Odr4, Dhx16, Adnp, Vps28, Sptbn1, Psmc4, Ppcdc, Hoxc5, Chordc1,
Guf1, Ppig, Nolc1, Nfx1, Mrps31, Rbm48, Pex1, Fastkd1, Smu1, Eif2b3, Psmg3, Magoh, Ing1, Senp8, Myo9a, Tmem11, Tcf4, Chlsn, Rbfox2, Med9, Kdm1a, Txnl4b, Supt4a, Dhx38, Trex1,
Rpusd2, Hmgxb4, Anapc10, Abce1, Coq2, Cltc, Sap30bp, Recql5, Mrnip, Eprs1, Bnip3l, Unc50, Rpl7l1, Pafah2, Gpha2, Coa5, Bet1, Abcb8, Tmem115, Tcea1, Snapc5, Slirp, Nrp, Ints1, Alkbh1,
Aurkaip1, Stk25, H3c6, Trmt10b, Vps50, Snrpb2, H6pd, Commd4, Cct4, C2cd5, Polr3e, Lta4h, Marf1, Kctd5, Elp1, Abitram, Ncam1, Clta, Tpx2, B4galt7, Cldn4, Zfp661, Lrrc59, Ranbp6, Cdk5,
Xpnpep3, St13, Heatr1, Ubr4, Tmem181a, Pomt1, Slc35e1, Clcn3, Kansl3, Mul1, Ctnnb1, Vamp1, Utp25, Raf1, Grn, Trmt1, Marchf8, Naa38, Cyb5d1, Adprs, Actn4, Pim1, Erlin2, Ap4e1, Siva1,
Riok3, Dynlt1b, Clpb, Ccdc107, Riok2, Ndufaf1, Ncln, Hddc3, Frg1, Dcp1a, Stx16, Odad1, Taco1, Slc35f5, Mrps15, Cmtr1, Abcf2, Nsa2, Gfm2, Fam149b, Ecd, Atg10, Stat3, Phf7, Bap1,
Utp3, Polr2k, Kifap3, Zkscan1, Skic3, Arsk, Gm1096, Rptor, Cdadc1, Bax, Rttn, Mterf4, Utp15, Stk16, Snx27, Snf8, Glb1l, Ankra2, Med11, Ap2b1, Jag1, Slc25a16, Sertad2, N4bp1, Sympk,
Foxa3, Tmem270, Krr1, Pcdha8, Mrpl3, Dhx33, Tmem242, Ssu72, Phf12, Morf4l1, Trappc9, Clcn4, Slc25a11, Rnf167, Morc3, Gm14393, Rexo1, Ppat, Paics, Washc5, Vps13d, Nsmce2, Ahcyl1, Arid3a, Pcid2,
Cul4a, Znrd2, Tbc1d7, Phf5a, Aco2, Yipf2, Timm29, Ift46, Tomm7, Rbm45, Zfp408, Slc39a3, Ngdn, Mrps2, Nfkbil1, Atp6v1g2, Kbtbd7, Opa1, Faf2, Ddx23, Uqcrfs1, Uchl5, Ro60, Gm3173, Wdr59,
Bub3, Psma1, Zmym6, Tomm22, Dmac1, Snx17, Eif2b4, Dnajc12, Cdk20, Ankle2, Epb41l5, 4833439L19Rik, Tcf7l2, Tbp, Pxk, Pmpcb, Natd1, Ssrp1, Alg1, Ndufa13, Knl1, Rapgef1, Dnttip1, Mymx, Mrps17,
Anapc5, Zfp97, Mmadhc, Exoc2, Selenos, Rbm39, Mettl25, Ccdc59, Scfd1, Polg2, Rubcn, Pdcd7, Dab2ip, Atp5po, Urm1, U2surp, Elp5, Ctdnep1, Ccl27a, Tob2, Pip5k1a, Zfp995, Slc35b4, Pex3, Hs6st1,
Dus1l, C87436, Adat2, Rbm8a, Igsf9, Hps5, Gtf2h1, Slx4ip, Mkks, Mdfic, Mapk14, Eloa, Triml2, Slc71a2, Scnm1, Rpp14, Lysmd1, Htd2, Fzd1, Arb2a, Acsf3, Slc12a9, Cwf19l1, Bloc1s5, Maml3,
Rsrc1, Vgf, Rint1, Nudt13, Mynn, Hjurp, A730008H23Rik, Rpl41, Apmap, Tsn, Snx10, Ndufv1, Mtres1, Haus6, Ptgr2, Dync1i2, Dhx40, Ccdc142, Svop, Atad5, Ldah, Klhl12, Ap5s1, Otud6b, Armc1,
Tspan9, Polr2j, Gpr161, Ciao2a, Slco5a1, Ndrg3, Flywch1, Dus2, Ddx28, Hrh1, Rsl24d1, Zfp574, Wrap53, Trp53, Mettl26, Brd10, Gemin5, Trip4, Exosc9, Clp1, Wdr76, Timm13, St3gal2, Rbsn, Rbm42,
Rab4b, Mfap1a, Lyrm7, Sdf4, Mettl25b, Palld, Isg20l2, B3galt6, Insr, Golph3l, Cep120, Zfp341, Tbce, Nop10, Mrps33, Faf1, Eif3c, Pars2, Ube2j2, Tjp3, Zcrb1, Pphln1, Mrps23, Pgap3, Mrpl21,
Ighmbp2, Arpc3, Zfp566, Vps33a, Tatdn3, Nsl1, Kbtbd6, Npdc1, Crebl2, Gtpbp8, Comtd1, Rnf7, Glmp, Rpl10, Caps2, Calm2, Prdm4, Dnajc11, Cacnb2, Vps18, Lamp1, Det1, Ddx19a, Fyttd1, Tmem87b,
Tmem259, Pcdhgb8, Cpt1c, Zfp94, Sil1, Ddb2, Capn15, Zranb1, Aaas, Tomm40l, Haspin, Atg14, 2210016L21Rik, Wdr70, Vamp4, Gtpbp4, Ddx52, Rps20, Man2b2, Ccdc194, Magohb, Gan, Fbxo27, Ssbp1, Abl1,
Gcnt2, Cuedc2, Clcn7, Calm3, Yeats4, Gne, Cdk11b, Tmem101, Ddx42, Ccdc47, Vps25, Ppip5k2, Gin1, Farsa, Rrp1, Rrh, Vps41, Upf3b, Rxfp3, Ric8b, Prrg2, Nr4a1, Nosip, Crtc1, Ubxn8,
Peg12, Nubpl, Gcc1, Fut10, Sfn, Hoxc13, Gtf3c6, Zfp941, Zdhhc3, Snx18, Pik3r2, Nol10, Exosc7, Aph1a, Actr3, 2310030G06Rik, Txlna, Prr13, Bcam, Adck1, Tut1, Pigo, Ilf2, Trub2, Med13,
Usp39, Pcbp4, Pak1ip1, Trappc5, Rnasel, Mxi1, Mettl1, Eef1akmt3, Dus4l, Cog5, Coa7, Sh2b3, Ppih, Lmtk2, Dynlt4, Rpl3, Mettl22, Izumo1, Btbd19, Wdr45, Pyroxd1, Gpatch3, Cdk12, Zfp35, Wdr75,
Tent5b, Sirt4, Rfc1, Reep3, Fbxw9, Rab33b, Plaa, Mycl, Stard5, Zfp41, Vwa5a, Tspan14, Rrm1, Pprc1, Plekhm3, Dcaf1, Zfp637, Zfp473, Vrk3, Twf1, Ss18l2, Galk2, Cops2, Kcnh1, Dynlt1f,
Dynlt1c, Cox7c, Smug1, Shcbp1, Nek4, Epha1, Rps17, Pcnx3, Ost4, Nme1, Mars1, Map3k11, Chka, Tead1, Slc16a11, Pigm, Hspb9, Fzd2, Cct8, Zfp143, Snrnp200, Mcoln1, Malsu1, Fdxr, Arl8b,
1810024B03Rik, Ndufb8, Cox18, Zfp12, Zc3h13, Rnf141, Prss48, Nectin2, Lhx3, Krt86, Htra2, Hoxa1, Creb3l1, Ash2l, Anapc11, Alyref, AI429214, Taf5, Synj2bp, Mrpl49, Hif1an, S2bpcox16, Fra10ac1, Fau, Pla2g15,
Commd9, Rce1, Nploc4, Tyro3, Tfip11, Nelfa, Gpx1, Eid2b, Ddx49, Cope, Smc3, Slc27a1, Rpp30, Plat, Nf1, Mtmr6, Chid1, Scarb2, M6pr, Cwf19l2, Atxn2l, Zcchc8, Skic8, Tpk1, Ciao3,
Slc33a1, Pramel12, Lnx1, Tmem41b, Specc1, Mpp2, Gnmt, Arl15, Zfp189, Ushbp1, Ubl7, Trub1, Polr2m, Mrpl50, Mfap3l, Dusp6, Babam1, Atp9b, Prr14, Gosr2, Zfhx2, Rps9, Mdh1b, Fmc1, Fastkd2,
Ddx56, 2200002D01Rik, Rfc3, Lrrn4, Dhx30, Akr1a1, Mtpap, Kctd15, Cul2, Poc1a, Tysnd1, Tuba1b, Sacm1l, Polg, Med17, Arl14ep, Snu13, Taf9, Rad17, Pdhb, H1f2, Ak6, Zfp867, Nsfl1c, Fbxo11,
Ddx47, Ube2f, Epg5, Pspc1, Kmt5a, Zfp51, Yipf6, Yars1, S100pbp, Yju2b, Atp5f1d, Rtcb, Pop5, Nipbl, Cep112, 9530068E07Rik, Ylpm1, Sart3, Iscu, Gm38396, Alad, Zfp729a, Gtpbp1, Ap2a2, Snrpd3
